Organism: Homo sapiens
Source: Harmonizome dataset PFOCR Pathway Figure Associations 2023
Set type: pathway

Genes (13):
- CDK4 (cyclin dependent kinase 4)
- BRCA1 (BRCA1 DNA repair associated)
- BRCA2 (BRCA2 DNA repair associated)
- ATM (ATM serine/threonine kinase)
- JUN (Jun proto-oncogene, AP-1 transcription factor subunit)
- ATR (ATR checkpoint kinase)
- TBX3 (T-box transcription factor 3)
- DMP1 (dentin matrix acidic phosphoprotein 1)
- MDM2 (MDM2 proto-oncogene)
- TBX2 (T-box transcription factor 2)
- PCNA (proliferating cell nuclear antigen)
- DHFR (dihydrofolate reductase)
- FOS (Fos proto-oncogene, AP-1 transcription factor subunit)

Gene list: PMC2883240__F1
Signaling pathways involving molecular markers for human breast cancer (Pathway Figure Optical Character Recognition, )
Study: PMC2883240
Link: https://pfocr.wikipathways.org/figures/PMC2883240__F1.html
